NFKB2
Homo sapiens, miEAA, miRTarBase mature

microRNAs (4):
hsa-miR-143-3p, hsa-miR-193b-3p, hsa-miR-423-5p, hsa-miR-98-5p
